PMC7714959-Table 2.xlsx-GSE114647 Down-Symbol
Homo sapiens, Enrichr library Rummagene signatures

Study: PMC7714959, GSE114647
Set type: gene sets mined from supplementary tables of open-access papers
Resource: https://rummagene.com/

Labelled down (652):
SRPX2 CD48 TBK1 SPRR2B PPM1L MPRIP NEB MTTP AREG ATP6V1C1 APOBEC1 SP9 PLA2G12A PSG7 PRKAB1 LRATD2 FZD5 ATOH7 CLXN GALNT5 SPRR1A RAPGEF3 TLDC2 PSG6 DHRS9
KRT15 MICU3 WDR17 HOXB7 CEACAM6 SH3BGRL2 HGD HMGA2 GLRB RAB3B MUC5AC CHRNA9 ADAM22 LRRIQ1 FAM24A CCDC18 PRSS2 INTS6L DLX6 SOX2 PITX2 TAS2R38 NFKBIZ CXCL6 HGF
VSIG1 DMAP1 DDX43 EFR3A HDX IFI44L CEACAM18 FER1L6 AMY1C ODAD2 GABRR1 PRSS3P2 MAG TPRG1 TNFRSF10B RPE65 HNF4G GPX2 CAPZA3 MAML3 CD38 PTHLH CD302 CMTM1 PRSS1
CCDC68 SPESP1 DNALI1 FAM90A7 F2RL3 CRYZ HMGB3 NALF1 HAVCR1 CERKL BTF3L4 PAPPA2 VWCE MALRD1 KLRG2 TNFRSF10C CALHM6 FAM90A24 TMED5 ARHGDIB BEND4 KRT23 CIT BCL2A1 ANKRD63
GUCY1A1 SORL1 ZFPM2 COL17A1 PRKG2 CDK4 EBI3 FAM90A8 FAM90A19 CYB5R5 LRP2 SERPINE3 FOXQ1 SPRR2A NUDT4 SULF1 WASF3 CNTNAP3 OLIG1 FXYD2 KHDC1L CXADR MIOX GNG2 CCDC198
PSG1 NAP1L5 OVGP1 SLFN12L LGALS12 ISL2 CPVL MAGEE1 WDR72 COXFA4L2 KCNK1 CFAP68 ETNK1 HOXA3 RASAL1 PSG8 BTC UGT2B7 SGK2 FAM90A17 GTF2H2C GPHA2 PMCHL1 WDR31 SRC
MUC5B F5 MDP1 ABCA12 FA2H MYRF EGFR DNM3 MAP2K6 VSNL1 LGALS7 SPSB2 CCDC148 NIPSNAP2 NGEF RBM10 PSG4 DNAJC12 UBE2W POU4F1 KHDC1 NPFFR2 CYP19A1 LY75-CD302 FOXD4
DNAJB4 WNT8B LAMA3 PDGFRL AGR2 METAP1D CBY2 KCNMB2 ERMN CNTN1 RBM11 TBC1D30 NOVA1 AMIGO2 PLBD1 ORAI1 CEACAM1 FGB JMJD7-PLA2G4B LCP1 LAMB1 CD163 SLCO1B7 HPGD BEST3
KRT12 THBS4 CYP2C18 PTAFR SHC4 NDC1 FGD6 SLC8A1 GCHFR AMY2B LTK PPP1R9A MILR1 SH3RF3 ITGB3BP NUDT19 TMEM178B LGALS7B ABTB3 UGT2B17 CXCL2 DDAH1 KCNK2 HYPK PLCB1
PLA2G4A EGFLAM CCL20 ALPK3 VEGFC NR5A2 HOXA2 NCCRP1 RLN2 NRXN2 LONRF2 PI15 CLTRN SLC28A3 SFTA2 EPS8L3 FAM90A2P TMPRSS11E CYRIB RAB2A MANSC1 EYA1 CISD2 GSTT1 FNIP2
TZMP1 ABCC2 LMO7 INTU SLC22A3 CX3CL1 HNF1B PSG3 TMEM164 ELAPOR1 ACER2 SLFN12 FAM90A9 PMCHL2 PARD6A ETFRF1 FAM90A23 INKA2 PEX6 TOX3 GJB2 ASAP1 RPL9 ASCL2 PTGFR
HABP2 TNFSF15 CACNA1D INPP1 ABCD3 TRIM31 SLFN11 TM4SF4 VMA21 SPDEF RPS6KA6 KCNQ3 NUP62CL HS3ST1 TNFRSF10D PLCL2 GPA33 TXK SLC67A1 NRP2 AK9 RAB38 TWIST2 VIPR1 SLC23A3
ENPP4 BCL2L1 ELOVL7 CNGB3 ECT2L PTX3 MGAT4C DEFB4B MASP2 ZFAT ARMCX5 GPR158 EPHA7 GNG4 NTAQ1 MRGPRX2 TNFSF13 TCF24 RASSF5 KRT20 ERLN TBX2 FAM90A18 AIF1L RRAGD
ENOX1 M1AP PLCB2 ERC2 PLA2G4B FGG ANXA2R DAGLA STAU2 FAM90A26 NPTX1 FOXD4L1 RCBTB1 PLLP FOXD2 GAL ARHGEF38 COL24A1 SLAIN1 ZNHIT6 NMU LAMA5 GALNTL6 RHBDL1 MAPK10
RNF128 TSPAN6 FAM90A15 RADX DEFB4A GJA3 SPARCL1 H2AC25 FOXD4L4 HOXB8 FOXD1 EFR3B IBSP ST18 FOXD4L5 HOXB6 PTPN13 COL9A2 TSPAN1 AWAT2 NKX1-2 OS9 PMP2 BCL2L15 LHX9
FAM90A22 IL36G FAM90A27P FREM2 MLLT3 TRIM15 RASSF6 SMARCE1 TRMT10A FOXD4L3 HSD11B1 GPR15 RASSF10 PMCH TSPYL5 ADORA1 SLC44A3 FAM90A20 RAB3IP AGAP2 INAVA ST6GALNAC5 SCN9A PPP1R14A COL28A1
GTSF1 PSG9 OTUB2 RANBP2 RSPH4A CEACAM7 AMY1B GNS TNFRSF21 PCDHAC2 CEACAM5 SLC6A14 MUTYH MUCL3 DYNC1I1 DNAAF11 SHROOM2 MUC13 PLEKHA5 ATP11A TLL1 MMP10 NCMAP EOMES ST3GAL1
FAM90A12 HOXB5 PIK3AP1 ADAM28 UGT2B4 FAM90A5 HOXA5 MYOM2 BEX3 HOXA1 BTBD19 CHSY3 KRTAP4-1 CHRM3 PGK2 RLN1 CATSPER1 SULT1C2 TMEM45B KCNF1 BCHE RGS22 CLVS1 TFF2 MTF2
XCL1 DLX1 XDH SLC7A2 PNMA2 ELOC UGT8 SLC39A8 SPRY2 SPRY1 TNIP3 FAM90A10 VAMP5 CXCL1 DNAH7 HMGN5 PRMT6 DYNLT4 TNFRSF10A TRIM10 KITLG IGDCC4 LY75 ANKRD13C EGF
SEC61G PARS2 MAGEC2 RNF183 SPRR2G B3GNT3 IL1A TMEM63A MYRFL STARD8 PDX1 RAD21L1 ST3GAL5 KCNIP4 SPRR2E ARHGEF4 PLAAT3 HS6ST2 IL1B SH2D1B CD22 BIK CKAP4 RAB39B SEMA4A
GDF15 UGT2B15 SLC44A5 SLCO1B1 ABCA13 SCN8A CAMK2D TRNP1 IGF2BP1 TRAF5 GRB14 PCDHAC1 LRRC8B FAM24B LIPM SORT1 RASA3 DDO FAM90A13 ST8SIA4 FAM90A14 OOEP CALB1 CNGA1 SLC22A2
GPR137C SLCO1B3 IGFBP1 TMEM154 TRPC6 CCT6A FEZF1 KSR2 AMY2A CNTNAP3C FOCAD KCNAB1 IL1R2 GTF2H2 TMC8 LGSN TMLHE ARHGAP25 SPATA6L GPR34 SYNE1 CATSPERB XCL2 MMP1 PIP4K2C
LGALS4 CCDC7 KCNB2 HNF1A RIMKLA RGS2 ZPLD1 SDCBP SERPINE2 LANCL2 DSCAML1 IGF2 SLIT2 AZIN1 HFM1 EPHX4 LTBP3 VNN1 PNMA8A TMEM156 ASPH TMEM120B SPRR2D CH25H SPIC
SLC16A10 PKIA GIPC2 FAM90A16 C4BPA DSG1 HAP1 DDC CXCL3 BAIAP2L2 CHD7 KLF5 TMPRSS4 GTF2H2C_2 CNTNAP3B VEPH1 TTC6 PRODH CCDC169 AMY1A SLFN13 ABCC3 TMEM150B UGT2B28 CDC7
FAM90A1 UBR5 CRISPLD1 MAP3K15 LY6D NALF2 PRSS3 BRDT PTPRG EGLN2 VOPP1 SLC2A13 IYD SPRR2F IL20RB BHMT2 LPAR5 DSG4 GRIA4 FOXD4L6 APOH B4GALNT2 MRGPRX3 KLHL23 MAMLD1
FOXA1 UGT2B11 DRP2 TBX3 NOX1 HDAC9 BTG3 CXCL5 HOXB2 ALDH5A1 CDK10 SLC26A9 STK24 UGT2B10 CLNK KLHL5 NHLRC4 ACSM4 GUCY1B1 HOOK1 CLGN DOK4 VASH2 PRKACB ZC4H2
BDH1 MARK1
